Organism: Danio rerio
Source: Alliance of Genome Resources disease annotations
Evidence codes: IEA electronic annotation

Associated genes (1):
- mat1a (methionine adenosyltransferase 1A): implicated via orthology, IEA based on MAT1A (Hsa)

Further genes annotated to more specific terms (4):
adka, adkb, ahcy, gnmt

Disease: hypermethioninemia
An amino acid metabolic disorder that involves an excess of the amino acid methionine, in the blood. This condition can occur when methionine is not broken down properly in the body.
Identifier: DOID:0050544
Synonyms: deficiency of methionine adenosyltransferase; Hepatic Methionine Adenosyltransferase Deficiency; Hypermethioninemia, Isolated Persistent; MAT1A-RELATED CONDITION; MAT DEFICIENCY; MAT I/III DEFICIENCY
Parent terms: is a amino acid metabolic disorder
Child terms with annotated genes: glycine N-methyltransferase deficiency (1); hypermethioninemia due to adenosine kinase deficiency (2); hypermethioninemia with deficiency of S-adenosylhomocysteine hydrolase (1)
